Organism: Mus musculus
Source: miEAA, GO Annotations indirect mature

microRNAs (15):
- mmu-miR-149-5p
- mmu-miR-15a-5p
- mmu-miR-17-5p
- mmu-miR-223-3p
- mmu-miR-26a-5p
- mmu-miR-301b-3p
- mmu-miR-324-3p
- mmu-miR-34b-5p
- mmu-miR-425-5p
- mmu-miR-466d-5p
- mmu-miR-466i-5p
- mmu-miR-466k
- mmu-miR-466l-5p
- mmu-miR-541-5p
- mmu-miR-9-5p

microRNA set: atrial cardiac muscle cell action potential (GO:0086014)
